Cell type: Pericyte, Lymphoid tissue
Species: Homo sapiens
Database: CellMarker 2.0
Cell Ontology: CL:0000669
Papers: Single-Cell Lymphocyte Heterogeneity in Advanced Cutaneous T-cell Lymphoma Skin Tumors. Clinical cancer research : an official journal of the American Association for 2019 (PMID 31010835)
Tissue: Lymphoid tissue
Condition: normal

Marker genes (1):
- RGS5 (regulator of G protein signaling 5): experiment (PMID 31010835)
